# compete

Organism: Homo sapiens
Source: Harmonizome dataset GeneRIF Biological Term Annotations
Set type: biological term
Association: gene-biological term associations from literature-supported statements describing functions of genes
Measurement: association by literature curation

Genes (99):
- ABO (ABO, alpha 1-3-N-acetylgalactosaminyltransferase and alpha 1-3-galactosyltransferase)
- AIMP2 (aminoacyl tRNA synthetase complex interacting multifunctional protein 2)
- AKAP5 (A-kinase anchoring protein 5)
- AMER1 (APC membrane recruitment protein 1)
- ANXA5 (annexin A5)
- APBB1 (amyloid beta precursor protein binding family B member 1)
- APOH (apolipoprotein H)
- APP (amyloid beta precursor protein)
- ARHGDIA (Rho GDP dissociation inhibitor alpha)
- ARRB2 (arrestin beta 2)
- AURKA (aurora kinase A)
- BRCA2 (BRCA2 DNA repair associated)
- BRD4 (bromodomain containing 4)
- CABP1 (calcium binding protein 1)
- CBL (Cbl proto-oncogene)
- CCNT1 (cyclin T1)
- CD28 (CD28 molecule)
- CEBPA (CCAAT enhancer binding protein alpha)
- CFL1 (cofilin 1)
- CFL2 (cofilin 2)
- CTBP1 (C-terminal binding protein 1)
- CXCL12 (C-X-C motif chemokine ligand 12)
- CXCL8 (C-X-C motif chemokine ligand 8)
- CYP19A1 (cytochrome P450 family 19 subfamily A member 1)
- CYP24A1 (cytochrome P450 family 24 subfamily A member 1)
- DAB1 (DAB adaptor protein 1)
- DIRAS3 (DIRAS family GTPase 3)
- EIF4A1 (eukaryotic translation initiation factor 4A1)
- EIF4G1 (eukaryotic translation initiation factor 4 gamma 1)
- ESR1 (estrogen receptor 1)
- ESR2 (estrogen receptor 2)
- FBXO5 (F-box protein 5)
- FCGRT (Fc gamma receptor and transporter)
- FGF2 (fibroblast growth factor 2)
- FN1 (fibronectin 1)
- HDAC1 (histone deacetylase 1)
- HDAC6 (histone deacetylase 6)
- HFE (homeostatic iron regulator)
- HGF (hepatocyte growth factor)
- HLA-G (major histocompatibility complex, class I, G)
- HNF4A (hepatocyte nuclear factor 4 alpha)
- HNRNPD (heterogeneous nuclear ribonucleoprotein D)
- HSPB6 (heat shock protein family B (small) member 6)
- ID1 (inhibitor of DNA binding 1)
- IPO7 (importin 7)
- KEAP1 (kelch like ECH associated protein 1)
- KPNA2 (karyopherin subunit alpha 2)
- LILRB1 (leukocyte immunoglobulin like receptor B1)
- LILRB2 (leukocyte immunoglobulin like receptor B2)
- LRP1 (LDL receptor related protein 1)
- LRRFIP1 (LRR binding FLII interacting protein 1)
- MAOB (monoamine oxidase B)
- MDM2 (MDM2 proto-oncogene)
- MET (MET proto-oncogene, receptor tyrosine kinase)
- MMP2 (matrix metallopeptidase 2)
- MTHFR (methylenetetrahydrofolate reductase)
- MYC (MYC proto-oncogene, bHLH transcription factor)
- NEDD4L (NEDD4 like E3 ubiquitin protein ligase)
- NFE2L2 (NFE2 like bZIP transcription factor 2)
- NFKB1 (nuclear factor kappa B subunit 1)
- NR1H4 (nuclear receptor subfamily 1 group H member 4)
- NR5A1 (nuclear receptor subfamily 5 group A member 1)
- OGT (O-linked N-acetylglucosamine (GlcNAc) transferase)
- PAK1 (p21 (RAC1) activated kinase 1)
- PDCD4 (programmed cell death 4)
- PDE4D (phosphodiesterase 4D)
- PEX5L (peroxisomal biogenesis factor 5 like)
- PHGDH (phosphoglycerate dehydrogenase)
- PRDX1 (peroxiredoxin 1)
- PRDX2 (peroxiredoxin 2)
- PRNP (prion protein (Kanno blood group))
- PRTN3 (proteinase 3)
- PTMA (prothymosin alpha)
- PTPN11 (protein tyrosine phosphatase non-receptor type 11)
- RACK1 (receptor for activated C kinase 1)
- RAN (RAN, member RAS oncogene family)
- RBPJ (recombination signal binding protein for immunoglobulin kappa J region)
- RIPK1 (receptor interacting serine/threonine kinase 1)
- RYR1 (ryanodine receptor 1)
- SH3KBP1 (SH3 domain containing kinase binding protein 1)
- SHCBP1 (SHC binding and spindle associated 1)
- SLC22A2 (solute carrier family 22 member 2)
- SP1 (Sp1 transcription factor)
- SPEN (spen family transcriptional repressor)
- SRC (SRC proto-oncogene, non-receptor tyrosine kinase)
- STAT3 (signal transducer and activator of transcription 3)
- SUOX (sulfite oxidase)
- TLR4 (toll like receptor 4)
- TP53 (tumor protein p53)
- TRA (T cell receptor alpha locus)
- TRADD (TNFRSF1A associated via death domain)
- TRAF2 (TNF receptor associated factor 2)
- TRAF6 (TNF receptor associated factor 6)
- TRB (T cell receptor beta locus)
- TYMS (thymidylate synthetase)
- USP5 (ubiquitin specific peptidase 5)
- VCAN (versican)
- WAS (WASP actin nucleation promoting factor)
- YWHAZ (tyrosine 3-monooxygenase/tryptophan 5-monooxygenase activation protein zeta)
